nerve growth factor binding
Gallus gallus, Gene Ontology annotations

Binding to nerve growth factor (NGF).

Identifier: GO:0048406
Synonyms: beta-nerve growth factor binding; NGF binding
Parent terms: is a neurotrophin binding
Aspect: molecular function
Evidence codes: IBA biological aspect of ancestor; IDA direct assay; IEA electronic annotation; ISS sequence or structural similarity

Genes annotated directly (5):
- FURIN (furin, paired basic amino acid cleaving enzyme): enables, IEA
- NGFR (nerve growth factor receptor): enables, IDA PMID:11559852; IBA; IEA
- NTRK1 (neurotrophic receptor tyrosine kinase 1): enables, IEA; ISS
- PCSK6 (proprotein convertase subtilisin/kexin type 6): enables, IEA
- SORT1 (sortilin 1): enables, IEA
